# Hypoplastic ischiopubic ramus

Organism: Homo sapiens
Source: Human Phenotype Ontology gene annotations

Underdevelopment of the ischiopubic ramus, which is comprised of the inferior pubic ramus and the inferior ramus of the ischium.

Genes with this phenotype in their diseases (1):
- ABCC9 (ATP binding cassette subfamily C member 9): hypertrichotic osteochondrodysplasia Cantu type (OMIM:239850)

Identifier: HP:0008822
Synonyms: Hypoplastic ischiopubic rami
Parent terms: is a Hypoplastic pubic bone; is a Hypoplastic ischia
